Organism: Homo sapiens
Source: Enrichr library PFOCR Pathways 2023
Set type: genes read from a pathway figure of a published paper
Resource: https://pfocr.wikipathways.org/

Genes (10):
ECSIT, IRAK1, IRF3, IRAK4, STK4, TRAF3, MYD88, TBK1, MST1, TRAF6

Gene set: PMC7567008 F3
Study: PMC7567008
